Gene group: Upf1-like rna helicases (UPF1)
Species: Drosophila melanogaster
Database: FlyBase gene groups
Identifier: FBgg0001593
Parent terms: subgroup of Rna helicases (RNAHEL)

Members (8):
- armi (armitage)
- CG31368 (uncharacterized protein)
- CG6204 (uncharacterized protein)
- CG6701 (uncharacterized protein)
- Helz (Helicase with zinc finger)
- Mov10 (Mov10 RISC complex RNA helicase)
- Setx (Senataxin)
- Upf1 (Upf1 RNA helicase)
